calpain complex (GO:0110158)
Mus musculus, miEAA, GO Annotations indirect mature

microRNAs (5):
mmu-miR-17-5p mmu-miR-136-5p mmu-miR-149-5p mmu-miR-297a-5p mmu-let-7b-5p
